Structure: medulla intrinsic neuron Mi11
Species: Drosophila melanogaster
Database: Alliance of Genome Resources curated wild-type expression
Description: Medulla intrinsic wide-field neuron with extensive fine arborizations in medulla layers M6, M8, M9, M10 and the serpentine layer (Morante and Desplan, 2008; Fischbach and Dittrich, 1989). It is a cholinergic neuron (Varija Raghu et al., 2011).
Identifier: FBbt:00003786
Synonyms: medullary intrinsic neuron Mi11; Mi11
Parent terms: is a medulla intrinsic columnar neuron; is a adult cholinergic neuron; is a optic lobe wide-field columnar neuron

Genes expressed here (2):
- ChAT (Choline acetyltransferase): (adult stage, in situ reporter) PMID:21120933
- ey (eyeless): (adult stage, in situ reporter) PMID:18403201
